Organism: Homo sapiens
Source: Enrichr library Rummagene signatures
Set type: gene sets mined from supplementary tables of open-access papers
Resource: https://rummagene.com/

Labelled down (389):
ADPRS, PSMB1, GPS2, GPR183, E2F4, RCE1, UFD1, EIF1, WASH4P, MAGOHB, PEX16, GNG2, SLC7A11, RPF1, SMG9, MRPL17, EIF4E, ILF3, EIF1AY, GADD45G, ARMC5, HARS1, DDX3X, PPME1, MRPS10,
ABITRAM, H3-3A, CRLS1, ITFG2, JAML, G3BP1, RNF115, PSMA4, DOLPP1, NKIRAS2, PDCD2, FRMD3, CXCL1, SNRPF, TM4SF19, POLR3H, RAC1, RNF121, PCGF5, PSMB4, EPC2, AMH, PAQR6, PPID, HSPBP1,
TMEM254, ROPN1L, HNRNPM, SFPQ, RCAN1, SLC66A1, AKIP1, RWDD1, PSMC4, YWHAQ, SPPL2A, GBP1, RXRB, CASP14, TRAF2, USP14, ABCF2, FEN1, PPIF, SNX8, PLAC9, PSMD3, NEK6, PRMT5, VXN,
ODC1, SYS1, UBB, NFKBIB, WDR4, MRPS18A, TMA16, YWHAG, ARMC6, PNO1, TOMM20, RIPK2, SF1, KCTD5, SNRNP40, AEN, BAG1, PLEKHB2, PSMD8, KAT5, RNF149, GPSM1, RXYLT1, SLC22A3, NGDN,
LMNB2, UPRT, RHOC, RCN2, BORCS8, DNAJB2, YBX3, ST7, HDGFL3, ZFYVE27, PSMA7, COQ10B, CYSLTR2, RBM18, FARSA, CTSL, AHSA1, DDA1, SF3A3, WASH6P, HINT3, OSGIN1, FJX1, NPC1, ANXA2,
CA4, PARP12, THAP7, MOB1B, THOC6, TSPAN12, ATXN7, OCSTAMP, WASH2P, RNPEP, MED9, PSMD10, MAPK8, ITGB1BP1, SLC12A4, ABCF2-H2BK1, VAMP3, TXLNA, PSMD13, SLC39A3, PSMD1, CHTOP, MRPL49, GAS2L1, ATF3,
POLR2C, CD274, GBP2, PSMD14, HNRNPH1, TNFAIP3, MCRS1, NQO1, E2F6, DDX39A, GBP3, RAB7B, LMNA, MAP3K8, SLC43A2, IKBKB, HSPB1, NMT1, HSP90AA1, DRG1, VHL, POLR3D, EIF1AD, LTV1, CSF3,
GNG10, SCAMP3, EXOSC2, PITPNA, IGFBP7, CHCHD4, DRC9, DDX42, RAD23A, PTPRR, USP5, EIF1AX, DOC2A, MRTO4, DKC1, EMP3, PFN2, PSMD2, YWHAH, EIF1B, GOSR2, PSMB7, NAA50, DCTN5, TANGO2,
KIAA1191, KMT5B, SNRPD1, CNPPD1, RGS10, MLST8, GADD45B, ARPC1A, CHMP2B, CLTB, TDG, PSMD7, TNIP1, GAR1, GTF2B, LGALS3, TMOD3, H3-5, WASH3P, PSMD4, GMFB, ATP13A3, CD9, GCH1, ANXA2P2,
NCLN, INTS1, COPRS, RRP15, BUB3, EIF6, SS18, AHRR, PRPF38A, WASHC1, POLR1H, SH3GLB1, CACYBP, RIC8A, PSMA3, SNAPC2, SLC1A5, PSMD6, APEX1, TIPRL, VDAC2, NUTF2, JMJD6, SLC39A6, NAP1L4,
NPLOC4, AATF, SYT14, TXNRD1, ICAM1, SRSF6, HSP90AA4P, WARS2, HMOX1, NSFL1C, MCUR1, BLVRB, FLT1, SELENOI, DUSP3, NPAS1, CD40, MRPL11, TTC1, SLC3A2, NFKBIE, CTSV, CDKN3, DESI1, PDCD6,
SRSF2, MPHOSPH6, UBE2I, CNOT9, RYK, ZC3H12C, CHORDC1, IBA57, TRMT61A, EVI5L, PSMG3, DDX39B, VEZT, TGFA, ATAD3B, MRPL15, PDRG1, ATAD3C, SLC35D2, VCP, GRWD1, SQSTM1, PPP2R1A, NR2C2AP, TTC23L,
BNIP1, SDSL, CNBP, DNAJC2, PSMC1, SCCPDH, IKBKG, WSB2, NFKB2, PSMB6, RAB2B, PHF1, CXCL2, VAPA, ING5, THOC1, PSMB3, NIP7, SLC11A1, GPR132, SNRPB, EWSR1, CCT3, RNF11, ZFP2,
REXO2, CYTH1, POLR2H, TXNL1, CIAPIN1, SOD1, PHKA2, TAP1, P4HA2, AMBN, FARSB, DYNLRB1, RPRD1B, SLC39A8, FBXO6, FITM2, GSS, HTATIP2, RBMX, KCMF1, ADRM1, TAF9B, CSTF2, TCP1, CXCL3,
TMEM185B, PA2G4, FAM13B, PRKAB2, MED10, MRPL58, TERF1, ATAD3A, MRPS24, PSMC3, CASP8, PEA15, CTPS1, FOSB, OGA, SAG, EMD, NOL10, AZIN1, SLC4A2, EIF3J, RBM3, SLC25A22, ABHD2, PES1,
PSMB2, FURIN, ALYREF, SLAMF7, HIPK3, GCLC, ASB1, ASL, QSOX2, DNAJB1, HCCS, EIF3B, CXCL10, TSR2

Gene set: PMC9761332-Table 2.xlsx-ASFV SY18 DEGs Clusters-down-regulation
Study: PMC9761332
